Relations of Homo sapiens METTL18 in curated interaction databases, through Pathway Commons

METTL18 interacts with ANXA6 (BioGRID) [PMID 23349634]; B3GALT4 (IntAct/BioGRID) [PMID 21900206]; CCL3 (BioGRID) [PMID 33961781]; CCT2 (BioGRID) [PMID 23349634]; CCT3 (BioGRID) [PMID 23349634]; CCT4 (BioGRID) [PMID 23349634]; CCT6A (BioGRID) [PMID 23349634]; CCT6B (BioGRID) [PMID 23349634]; CCT7 (BioGRID) [PMID 23349634]; CCT8 (BioGRID) [PMID 23349634]; DDX39A (BioGRID) [PMID 32393512]; EIF3I (BioGRID) [PMID 23349634]; EIF3K (BioGRID) [PMID 23349634]; ESR1 (IntAct/BioGRID) [PMID 31527615]; FCGRT (BioGRID) [PMID 33961781]; FNDC8 (BioGRID) [PMID 33961781]; GRWD1 (BioGRID) [PMID 23349634]; H1-10 (BioGRID) [PMID 23349634]; HNF4A (BIND) [PMID 14988562]; HNRNPCL3 (BioGRID) [PMID 23349634]; HSP90AA1 (BioGRID) [PMID 23349634]; HSPA4 (BioGRID) [PMID 23349634]; HSPA5 (BioGRID) [PMID 23349634]; HSPA7 (BioGRID) [PMID 23349634]; IARS1 (BioGRID) [PMID 23349634].
METTL18 interacts with IMPA1 (BioGRID) [PMID 33961781]; IPO7 (BioGRID) [PMID 23349634]; KDM1A (BioGRID) [PMID 23349634]; LAMB4 (BioGRID) [PMID 26344197]; METTL1 (BioGRID) [PMID 23349634]; MND1 (BioGRID) [PMID 33961781]; MRPL49 (BioGRID) [PMID 23349634]; PHKA2 (BioGRID) [PMID 33961781]; PHYHIP (IntAct/BioGRID/HPRD) [PMID 16169070]; POLR2H (BioGRID) [PMID 23349634]; PPIH (BioGRID) [PMID 23349634]; PRICKLE3 (IntAct/BioGRID) [PMID 28514442, 33961781]; PRPF4 (BioGRID) [PMID 23349634]; PTGES2 (BioGRID) [PMID 33961781]; RARS1 (BioGRID) [PMID 23349634]; RGS2 (IntAct/BioGRID) [PMID 21900206]; RIOK1 (BioGRID) [PMID 21081503]; RO60 (BioGRID) [PMID 23349634]; RPL3 (BioGRID) [PMID 23349634, 33961781]; RUVBL1 (BioGRID) [PMID 23349634]; RUVBL2 (BioGRID) [PMID 23349634]; S100B (BioGRID) [PMID 33961781]; SMAD4 (BioGRID) [PMID 33961781]; SNRPA1 (BioGRID) [PMID 23349634]; SNRPD2 (BioGRID) [PMID 23349634].
METTL18 interacts with SNRPF (BioGRID) [PMID 23349634]; SRP14 (BioGRID) [PMID 23349634]; SRP68 (BioGRID) [PMID 23349634]; SRP72 (BioGRID) [PMID 23349634]; SRP9 (BioGRID) [PMID 23349634]; SSX2 (IntAct/BioGRID) [PMID 28514442]; SSX2B (IntAct/BioGRID) [PMID 28514442]; TAGAP (BioGRID) [PMID 33961781]; TCP1 (BioGRID) [PMID 23349634]; TMEM45B (BioGRID) [PMID 33961781]; TTC39A (BioGRID) [PMID 33961781]; TUBGCP2 (BioGRID) [PMID 23349634]; YAE1 (IntAct/BioGRID) [PMID 21900206].